Relations of Homo sapiens POLR2A in curated interaction databases, through Pathway Commons (part 1 of 2)

POLR2A interacts with AAMP (BIND) [PMID 15899964]; ABHD2 (BIND) [PMID 15899964]; ABL1 (HPRD) [PMID 7533294]; ACD (BIND) [PMID 15899964]; ACR (BIND) [PMID 15899964, 16009131]; ACTB (BioGRID/HPRD) [PMID 10773068, 15502823, 15711563, 18710935]; ACTL6A (HPRD) [PMID 9710619]; ADAMTS6 (BIND) [PMID 15899964]; ADCY1 (BIND) [PMID 15899964]; ADIPOQ (BIND) [PMID 15546612]; AEN (BIND) [PMID 15899964]; AFF1 (BioGRID) [PMID 21030982]; AFG1L (BIND) [PMID 15899964]; AGO1 (BioGRID) [PMID 16936726, 24086155]; AGO2 (BioGRID) [PMID 26902284]; AGR2 (BioGRID) [PMID 30575818]; AIRE (BioGRID) [PMID 20085707]; AKAP12 (BIND) [PMID 15899964]; AKAP8L (BioGRID) [PMID 35831314]; AKT1S1 (BIND) [PMID 15899964]; ALDH8A1 (BIND) [PMID 15899964]; ALOX5AP (BIND) [PMID 15899964]; ALYREF (BioGRID) [PMID 24462114]; AMELX (BIND) [PMID 15899964]; AMOTL1 (HPRD) [PMID 16055720].
POLR2A interacts with ANAPC10 (HPRD) [PMID 9315662]; AP1B1 (BIND) [PMID 15899964, 16009131]; APC (BIND) [PMID 15899964]; APOA1 (BIND) [PMID 15565158, 15808510, 15829968, 15899964]; AR (BIND/IntAct/DIP/HPRD) [PMID 15640154, 15899964, 24759320]; ARHGAP11A (BIND) [PMID 15899964]; ARHGAP4 (BIND) [PMID 15899964]; ARHGEF19 (BIND) [PMID 15899964]; ARHGEF39 (BIND) [PMID 15899964]; ARHGEF5 (BIND) [PMID 15899964]; ARID1A (HPRD) [PMID 16055720]; ARMC5 (BioGRID) [PMID 33961781, 35687106]; ARNT2 (BIND) [PMID 15899964]; ARPC4 (BIND) [PMID 15546612]; ASB6 (IntAct/BioGRID) [PMID 28514442, 32296183, 33961781]; ASCC2 (BIND) [PMID 15899964, 16009131]; ASF1A (BioGRID) [PMID 23602572]; ASIC4 (BIND) [PMID 15899964]; ASNS (BIND) [PMID 15899964]; ATF1 (BioGRID) [PMID 29884807, 35271311]; ATF7IP (BioGRID) [PMID 19106100]; ATG16L1 (BioGRID) [PMID 30196744]; ATM (BIND/BioGRID) [PMID 9168116, 15565158, 15808510, 15829968, 15899964, 24957606]; ATP1A1 (BioGRID) [PMID 35681168]; ATP1B1 (BIND) [PMID 15899964].
POLR2A interacts with ATP5PO (BIND) [PMID 15899964, 16009131]; ATP6AP1 (BIND) [PMID 15899964]; ATP6V1B2 (BioGRID) [PMID 22939629]; ATXN3 (BioGRID) [PMID 30994454]; BAGE3 (BIND) [PMID 15899964, 16009131]; BARD1 (BioGRID/HPRD) [PMID 12154023, 22990118, 29180510]; BAX (BIND) [PMID 15899964]; BAZ1B (BioGRID) [PMID 31045206]; BBC3 (BIND) [PMID 15899964]; BCAR1 (BioGRID) [PMID 33001583]; BCL2 (BIND/BioGRID) [PMID 15899964, 31594641]; BCL2L11 (BIND) [PMID 15899964]; BGLAP (BIND) [PMID 15899964]; BID (BIND) [PMID 15899964, 16009131]; BIK (BIND) [PMID 15899964, 16009131]; BIRC2 (BIND) [PMID 15565158, 15808510, 15829968, 15899964]; BIRC3 (BIND/BioGRID) [PMID 15565158, 15808510, 15829968, 15899964, 30948266]; BLVRB (BIND) [PMID 15899964]; BMP15 (BIND) [PMID 15899964]; BMT2 (IntAct/BioGRID) [PMID 28514442]; BNIP1 (BIND) [PMID 15899964]; BPIFB4 (BIND) [PMID 15899964]; BRCA1 (BioGRID/HPRD) [PMID 9159119, 10725406, 11504724, 12154023, 12955082, 14506230 and 9 more]; BRCA2 (BioGRID) [PMID 29386125]; BRCC3 (BIND) [PMID 15899964].
POLR2A interacts with BRD1 (BioGRID) [PMID 31753913]; BRD2 (BIND/HPRD) [PMID 12145330, 15899964]; BRD4 (IntAct/DIP/BioGRID) [PMID 24759320, 26659056, 30554943, 31239290, 32416067]; BRD8 (BIND) [PMID 15899964]; BRINP1 (IntAct/BioGRID) [PMID 22446626]; BRINP2 (BIND) [PMID 15899964]; BRWD1 (BIND) [PMID 15899964, 16009131]; BTRC (BioGRID) [PMID 36199071]; C15orf40 (BIND) [PMID 15899964]; C1QTNF2 (BIND) [PMID 15899964]; C1orf35 (BIND) [PMID 15899964]; C20orf141 (BIND) [PMID 15899964]; CABIN1 (BioGRID) [PMID 22195966]; CACFD1 (BIND) [PMID 15899964]; CAD (HPRD) [PMID 16055720]; CAGE1 (BIND) [PMID 15899964]; CALCOCO1 (BioGRID) [PMID 29187741]; CALCOCO2 (BioGRID) [PMID 29187741]; CAMK2A (BIND) [PMID 15899964]; CAND1 (IntAct/BioGRID) [PMID 21145461]; CASP10 (HPRD) [PMID 9153302]; CAV1 (BIND) [PMID 15899964]; CAV2 (BIND) [PMID 15899964]; CBX3 (BioGRID) [PMID 16061184, 22684280]; CCAR2 (IntAct) [PMID 17314511].
POLR2A interacts with CCDC14 (BIND) [PMID 15546612]; CCDC8 (BioGRID) [PMID 24711643]; CCL27 (BIND) [PMID 15899964]; CCN2 (BIND) [PMID 15899964]; CCNA2 (BIND) [PMID 15494311]; CCNB1 (BIND) [PMID 15899964]; CCNC (BioGRID/HPRD) [PMID 9710619, 24981860]; CCND1 (BIND/BioGRID) [PMID 15565158, 15808510, 15829968, 15899964, 31594641]; CCNF (BioGRID) [PMID 36114006]; CCNH (IntAct/BioGRID) [PMID 9311822, 14627702, 15530371, 33707221]; CCNK (IntAct/DIP/BioGRID) [PMID 9632813, 26659056, 26748711]; CCNL2 (BioGRID) [PMID 14684736]; CCNO (BIND) [PMID 15899964]; CCNT1 (DIP/BioGRID/HPRD) [PMID 10983978, 12591939, 20562857]; CCT8L2 (BioGRID) [PMID 33961781]; CD209 (BIND) [PMID 15899964]; CD82 (BIND) [PMID 15565158, 15808510, 15829968, 15899964]; CDC14A (BioGRID) [PMID 22020438]; CDC14B (BIND) [PMID 15899964]; CDC20 (BIND) [PMID 15899964]; CDC34 (BioGRID) [PMID 29564676]; CDC42EP5 (BIND) [PMID 15899964]; CDC5L (BioGRID) [PMID 35831314]; CDC73 (IntAct/DIP/BioGRID) [PMID 15632063, 15923622, 16024656, 26659056]; CDH1 (BIND) [PMID 15899964].
POLR2A interacts with CDH13 (BIND) [PMID 15899964]; CDK12 (IntAct/DIP) [PMID 26659056, 26748711]; CDK13 (IntAct) [PMID 26748711]; CDK14 (BIND) [PMID 15899964]; CDK19 (BioGRID) [PMID 24981860]; CDK2 (BioGRID) [PMID 9311822]; CDK7 (BIND/IntAct/DIP/BioGRID) [PMID 8692842, 9311822, 11278802, 15009212, 15282296, 15328539 and 9 more]; CDK8 (BioGRID/HPRD) [PMID 8700522, 9710619, 11278802, 12145330, 15009212, 15328539 and 2 more]; CDK9 (BIND/IntAct/DIP/BioGRID/HPRD) [PMID 8416977, 10983978, 11278802, 11575923, 12036313, 12052871 and 22 more]; CDKN1A (BIND/BioGRID) [PMID 15899964, 21088000]; CDKN1C (BioGRID) [PMID 20106982]; CDKN2A (BIND) [PMID 15899964]; CEBPB (BIND/BioGRID) [PMID 15899964, 34233190]; CEL (BIND) [PMID 15899964]; CELSR1 (BIND) [PMID 15899964, 16009131]; CENPE (BIND) [PMID 15494311]; CENPN (BIND) [PMID 15899964]; CENPV (HPRD) [PMID 11714725]; CEP128 (IntAct/BioGRID) [PMID 26638075]; CEP250 (BIND) [PMID 15899964]; CFAP298 (BIND) [PMID 15899964, 16009131]; CFDP1 (HPRD) [PMID 16055720]; CFTR (IntAct) [PMID 36012204]; CGAS (BIND) [PMID 15899964]; CHD8 (IntAct) [PMID 19255092].
POLR2A interacts with CHMP1B (BIND) [PMID 15899964]; CHTF18 (HPRD) [PMID 16055720]; CIC (BioGRID) [PMID 29844126]; CIITA (BIND) [PMID 15502823]; CIT (BioGRID) [PMID 31586073]; CITED1 (BIND) [PMID 15899964]; CITED2 (BIND) [PMID 15899964]; CKS2 (BIND) [PMID 15899964]; CLASP2 (BIND) [PMID 15546612]; CLDN12 (BIND) [PMID 15899964]; CLN5 (BIND) [PMID 15899964]; CLU (BIND) [PMID 15808510, 15899964]; CNGB3 (BIND) [PMID 15808510, 15899964]; CNOT1 (BioGRID) [PMID 29802328]; CNOT3 (BIND) [PMID 15899964]; CNOT4 (BIND) [PMID 15899964]; CNR1 (BIND) [PMID 15899964]; CNTNAP2 (BIND) [PMID 15899964]; COLQ (IntAct/BioGRID) [PMID 28514442]; COP1 (BIND) [PMID 15899964]; COPS2 (BioGRID) [PMID 35831314]; COPS3 (BioGRID) [PMID 35831314]; COPS4 (BioGRID) [PMID 35831314]; COPS5 (BioGRID) [PMID 35831314]; COPS6 (BioGRID) [PMID 35831314].
POLR2A interacts with COPS7A (BioGRID) [PMID 35831314]; COPS8 (BioGRID) [PMID 35831314]; COX5B (BIND) [PMID 15899964]; CPLX1 (HPRD) [PMID 14684736]; CPNE1 (BIND) [PMID 15899964]; CPNE2 (IntAct/BioGRID) [PMID 28514442, 33961781]; CPSF1 (BioGRID/HPRD) [PMID 9002523, 9311784, 16055720]; CPSF2 (BioGRID/HPRD) [PMID 9002523, 10983978, 35831314]; CPSF3 (BioGRID/HPRD) [PMID 9002523, 10454562]; CPSF6 (BioGRID/HPRD) [PMID 16055720, 35271311, 35831314]; CRAT (BIND) [PMID 15899964]; CRCP (BioGRID) [PMID 24981860]; CREB1 (BIND/IntAct/BioGRID) [PMID 15899964, 25609649]; CREBBP (BioGRID) [PMID 9710619, 30994454, 35831314]; CRMP1 (BioGRID) [PMID 33961781]; CRYZL1 (BIND) [PMID 15899964, 16009131]; CSF2 (BIND) [PMID 15899964]; CSH1 (HPRD) [PMID 10944529]; CSH2 (BioGRID/HPRD) [PMID 9312053, 10944529]; CSNK1E (BIND) [PMID 15899964, 16009131]; CSNK2A1 (BIND/BioGRID) [PMID 15282296, 15899964, 25252977, 35325203]; CSNK2B (BioGRID) [PMID 35271311]; CSRP1 (BIND) [PMID 15899964]; CSTF1 (BioGRID/HPRD) [PMID 9002523, 11459828, 29180510]; CSTF2 (BioGRID) [PMID 9002523].
POLR2A interacts with CSTF3 (BIND/BioGRID) [PMID 9002523, 10454562, 11459828, 15565158, 15808510, 15829968 and 1 more]; CTAG1B (BIND) [PMID 15899964]; CTBP2 (BioGRID) [PMID 30585266]; CTCF (BioGRID/HPRD) [PMID 12054881, 17210645, 21880767]; CTDP1 (IntAct/DIP/BioGRID/HPRD) [PMID 9159119, 9765293, 12036313, 12591939, 14576432, 14576433 and 3 more]; CTDSP1 (BioGRID/HPRD) [PMID 12721286]; CTDSP2 (BioGRID) [PMID 12721286]; CTDSPL (BIND) [PMID 15546612]; CTF1 (BIND) [PMID 15899964]; CTNNB1 (BioGRID) [PMID 27684187]; CTR9 (IntAct/BioGRID) [PMID 16024656, 26496610, 26902284]; CTSD (BIND) [PMID 15565158, 15808510, 15829968, 15899964]; CUL1 (BioGRID) [PMID 30349055]; CUL2 (IntAct/BioGRID) [PMID 21145461, 30349055]; CUL3 (BioGRID) [PMID 30349055, 35563538]; CUL4A (BioGRID) [PMID 35831314]; CUL5 (IntAct/BioGRID) [PMID 21145461, 30349055]; CUL7 (BioGRID) [PMID 24711643, 30349055]; CXCL10 (BIND) [PMID 15494311]; CXCL8 (BIND) [PMID 15494311]; CYB5R3 (BIND) [PMID 15899964, 16009131]; CYP17A1 (IntAct) [PMID 22927646]; CYP19A1 (BIND) [PMID 15899964]; CYP1A1 (BIND) [PMID 15899964]; CYP24A1 (BIND) [PMID 15899964].
POLR2A interacts with CYP4A11 (BIND) [PMID 15899964]; CYTH2 (BIND) [PMID 15899964]; DAPK1 (BIND) [PMID 15899964]; DCTN2 (BioGRID) [PMID 22939629, 26344197]; DCUN1D1 (IntAct/BioGRID) [PMID 21145461]; DDA1 (BioGRID) [PMID 37689310]; DDB1 (BioGRID) [PMID 16916636, 32355176, 35831314]; DDB2 (BIND) [PMID 15565158, 15808510, 15829968, 15899964]; DDX17 (BioGRID) [PMID 29884807]; DDX18 (BIND) [PMID 15899964]; DDX3X (BIND/HPRD) [PMID 15899964, 16055720]; DDX3Y (BIND/BioGRID) [PMID 15899964, 33961781]; DDX5 (IntAct/BioGRID) [PMID 12527917, 17011493, 29884807]; DECR2 (BIND) [PMID 15899964]; DEPDC5 (BIND) [PMID 15899964, 16009131]; DHX15 (DIP) [PMID 18562274]; DHX30 (HPRD) [PMID 16055720]; DHX9 (BioGRID/HPRD) [PMID 11149922, 12665568, 19309309, 26902284, 29884807, 35831314]; DIAPH1 (HPRD) [PMID 16055720]; DICER1 (IntAct/DIP) [PMID 24814348]; DKC1 (BIND) [PMID 15899964]; DLG2 (BIND) [PMID 15565158, 15808510, 15829968, 15899964]; DMC1 (BIND) [PMID 15899964, 16009131]; DNAAF10 (BioGRID) [PMID 24981860, 28561026]; DNAJC28 (BIND) [PMID 15899964, 16009131].
POLR2A interacts with DNALI1 (BIND) [PMID 15899964]; DNASE1L1 (BIND) [PMID 15899964]; DNMT3A (BioGRID) [PMID 21406692]; DNMT3B (BioGRID) [PMID 21406692]; DOLK (BIND) [PMID 15899964]; DOLPP1 (BIND) [PMID 15899964]; DPP9 (BIND) [PMID 15899964]; DPYSL3 (BioGRID) [PMID 33961781]; DRAP1 (BioGRID) [PMID 35831314]; DSCAM (BIND) [PMID 15899964, 16009131]; DUSP1 (BIND) [PMID 15899964]; E2F2 (BIND) [PMID 15899964]; E2F3 (BioGRID) [PMID 20106982]; EBAG9 (BIND) [PMID 15808510, 15899964]; EBNA1BP2 (BIND) [PMID 15899964]; EED (BioGRID) [PMID 24457600]; EEF1A1 (BIND/BioGRID) [PMID 15899964, 26344197]; EEF1A2 (BioGRID) [PMID 26344197]; EEFSEC (BioGRID) [PMID 26344197]; EFTUD2 (BioGRID) [PMID 28515276]; EGFR (BioGRID) [PMID 28065597]; EGLN1 (BioGRID) [PMID 18285459]; EGLN2 (BioGRID) [PMID 18285459]; EGLN3 (BioGRID) [PMID 26972000]; EGR1 (BIND) [PMID 15899964].
POLR2A interacts with EHBP1L1 (BioGRID) [PMID 22863883]; EHD1 (BIND) [PMID 15565158, 15808510, 15829968, 15899964]; EHD3 (BIND) [PMID 15899964]; EIF4ENIF1 (BIND/BioGRID) [PMID 15899964, 16009131, 34133714]; EIF6 (BIND) [PMID 15899964]; ELAVL1 (BioGRID) [PMID 19322201]; ELK1 (BIND) [PMID 15899964]; ELL (HPRD) [PMID 9268387]; ELN (BIND) [PMID 15899964]; ELOA (BioGRID) [PMID 16957778, 19037258, 33298525]; ELOF1 (BioGRID) [PMID 34108663]; ELP1 (IntAct/HPRD) [PMID 11714725]; ELP2 (HPRD) [PMID 11714725]; ELP3 (BioGRID) [PMID 11714725]; ELP4 (HPRD) [PMID 11714725]; EMC4 (BIND) [PMID 15899964]; EMD (BIND) [PMID 15899964]; EMILIN2 (BIND) [PMID 15899964]; ENPP2 (BIND) [PMID 15808510, 15899964]; EP300 (BIND/BioGRID) [PMID 9710619, 15899964, 16009131, 16916636, 33742100, 35831314]; EPAS1 (BIND/IntAct/BioGRID) [PMID 15899964, 24981860]; EPHA3 (BIND) [PMID 15546612]; EPRS1 (HPRD) [PMID 16055720]; ERCC1 (BIND/BioGRID) [PMID 15899964, 16916636]; ERCC2 (BIND/IntAct/DIP/BioGRID) [PMID 15899964, 19934020, 27193682, 32355176, 33707221].
POLR2A interacts with ERCC3 (BIND/IntAct/DIP/BioGRID) [PMID 15899964, 16916636, 18562274, 27193682, 32355176, 33707221 and 1 more]; ERCC4 (BioGRID) [PMID 16916636]; ERCC5 (BioGRID/HPRD) [PMID 16246722, 16916636]; ERCC6 (IntAct/BioGRID/HPRD) [PMID 9372911, 10944529, 16916636, 20541997, 26620705, 32355176 and 1 more]; ERCC8 (BIND/BioGRID) [PMID 15899964, 16916636, 32355176, 34108663, 34526721]; ERG (BioGRID) [PMID 24591637]; ERGIC3 (BIND) [PMID 15899964]; ERVW-1 (BIND) [PMID 15899964]; ESR1 (IntAct/BioGRID) [PMID 16957778, 20308691, 20348541, 31527615]; EVA1C (BIND) [PMID 15899964, 16009131]; EWSR1 (BioGRID/HPRD) [PMID 16055720, 20972445]; EXT1 (BIND) [PMID 15808510, 15899964]; EZH2 (BioGRID) [PMID 35210568]; EZR (BIND) [PMID 15899964]; F7 (BIND) [PMID 15899964]; FAAH (BIND) [PMID 15899964]; FAM168A (BioGRID) [PMID 33961781]; FAM234A (BIND) [PMID 15899964]; FAM3A (BIND) [PMID 15899964]; FANCD2 (BioGRID) [PMID 31180492, 32398829]; FASLG (BIND) [PMID 15899964]; FBLN5 (BioGRID) [PMID 33961781]; FBXO32 (BioGRID) [PMID 33462405]; FBXO7 (BIND) [PMID 15899964, 16009131]; FBXO8 (BIND) [PMID 15494311].
POLR2A interacts with FBXW7 (BioGRID) [PMID 33658012]; FGF1 (BIND) [PMID 15899964]; FGF2 (BIND) [PMID 15494311]; FGF4 (BIND) [PMID 15565158, 15808510, 15829968, 15899964]; FGFR1 (BIND) [PMID 15808510, 15899964]; FGFR4 (BIND) [PMID 15899964]; FHIT (BIND) [PMID 15546612]; FLI1 (BIND) [PMID 15565158, 15808510, 15829968, 15899964]; FLNA (BIND) [PMID 15899964]; FLRT1 (BIND) [PMID 15565158, 15808510, 15829968, 15899964]; FOSB (BIND) [PMID 15899964]; FOSL1 (BIND) [PMID 15565158, 15808510, 15829968, 15899964]; FOXD1 (BIND) [PMID 15899964]; FOXO3 (BIND) [PMID 15899964]; FOXP4 (BIND) [PMID 15899964]; FREM2 (BioGRID) [PMID 33961781]; FSIP1 (IntAct/BioGRID) [PMID 30021884]; FST (BIND) [PMID 15899964]; FUS (BioGRID/HPRD) [PMID 12168660, 29884807, 35271311]; FUT3 (BIND) [PMID 15899964]; FZD1 (BIND) [PMID 15899964]; G6PD (BIND) [PMID 15899964]; GABARAPL1 (IntAct) [PMID 20562859]; GADD45G (BIND) [PMID 15899964]; GAL (BIND) [PMID 15565158, 15808510, 15829968, 15899964].
POLR2A interacts with GAL3ST1 (BIND) [PMID 15899964, 16009131]; GALNT10 (BIND) [PMID 15899964]; GALNT11 (BIND) [PMID 15899964]; GAP43 (BIND) [PMID 15546612]; GART (BIND) [PMID 15899964, 16009131]; GBGT1 (BIND) [PMID 15899964]; GCC1 (BIND) [PMID 15899964]; GDF15 (BIND) [PMID 15899964]; GDI1 (BIND) [PMID 15899964]; GET1 (BIND) [PMID 15899964, 16009131]; GIPC1 (BIND) [PMID 15899964]; GJA1 (BIND) [PMID 15899964]; GLRX (BIND) [PMID 15899964]; GMPPA (BIND) [PMID 15899964]; GNB1 (IntAct) [PMID 36841480]; GNB2 (IntAct) [PMID 36841480]; GNB3 (IntAct) [PMID 36841480]; GNB4 (IntAct) [PMID 36841480]; GNB5 (IntAct) [PMID 36841480]; GPI (BIND) [PMID 15899964]; GPN1 (BioGRID) [PMID 17643375, 24981860, 33961781]; GPN3 (IntAct/BioGRID) [PMID 26186194, 28514442, 33961781]; GPR156 (IntAct/BioGRID) [PMID 28514442]; GPR75 (HPRD) [PMID 11714725]; GPS1 (BIND/BioGRID) [PMID 15899964, 16009131, 16916636, 35831314].
POLR2A interacts with GRB2 (IntAct/BioGRID) [PMID 18230642, 18624398]; GRIA3 (BIND) [PMID 15899964]; GSTP1 (BIND) [PMID 15565158, 15808510, 15829968, 15899964]; GTF2A1 (IntAct/DIP) [PMID 27193682, 33707221]; GTF2A2 (IntAct/DIP/BioGRID) [PMID 10454562, 27193682, 33707221]; GTF2B (IntAct/DIP/BioGRID/HPRD) [PMID 9159119, 9765293, 17643375, 18562274, 27193682, 33707221 and 1 more]; GTF2E1 (IntAct/DIP/BioGRID/HPRD) [PMID 7926747, 9159119, 9765293, 27193682, 33707221, 35831314]; GTF2E2 (BIND/IntAct/DIP/BioGRID) [PMID 12665589, 15808510, 15899964, 26344197, 27193682, 33707221 and 1 more]; GTF2F1 (IntAct/DIP/BioGRID/HPRD) [PMID 9121429, 9159119, 9710619, 9765293, 12591939, 15711563 and 8 more]; GTF2F2 (IntAct/DIP/BioGRID) [PMID 3860504, 17643375, 18562274, 26344197, 27193682, 33707221 and 1 more]; GTF2H1 (BIND/IntAct/DIP/BioGRID/HPRD) [PMID 8934526, 9765293, 10454562, 15282296, 15565158, 15808510 and 6 more]; GTF2H2 (IntAct/DIP) [PMID 27193682, 33707221]; GTF2H3 (IntAct/DIP) [PMID 27193682, 33707221]; GTF2H4 (IntAct/DIP/BioGRID) [PMID 9159119, 27193682, 33707221]; GTF2H5 (IntAct/DIP) [PMID 27193682, 33707221]; GTF2I (BioGRID) [PMID 21880767]; GTF3C3 (BioGRID) [PMID 26344197]; GYPC (BIND) [PMID 15899964]; H1-2 (BioGRID) [PMID 24360965]; H2AC20 (BIND) [PMID 15899964]; H2AC25 (BIND) [PMID 15899964]; H2AC6 (BIND) [PMID 15899964]; H2AX (BioGRID) [PMID 15613478, 31045206]; H2BC11 (BIND) [PMID 15899964]; H2BC13 (BIND) [PMID 15899964].
POLR2A interacts with H2BC21 (BioGRID) [PMID 24837678, 35271311]; H4C1 (BioGRID) [PMID 30804502, 35831314]; H4C11 (BioGRID) [PMID 30804502, 35831314]; H4C12 (BioGRID) [PMID 30804502, 35831314]; H4C13 (BioGRID) [PMID 30804502, 35831314]; H4C14 (BioGRID) [PMID 30804502, 35831314]; H4C15 (BioGRID) [PMID 30804502, 35831314]; H4C16 (BioGRID) [PMID 30804502, 35831314]; H4C2 (BioGRID) [PMID 30804502, 35831314]; H4C3 (BioGRID) [PMID 30804502, 35831314]; H4C4 (BioGRID) [PMID 30804502, 35831314]; H4C5 (BioGRID) [PMID 30804502, 35831314]; H4C6 (BioGRID) [PMID 30804502, 35831314]; H4C8 (BioGRID) [PMID 30804502, 35831314]; H4C9 (BioGRID) [PMID 30804502, 35831314]; HAP1 (BioGRID) [PMID 30994454]; HAVCR1 (BIND) [PMID 15899964]; HBB (BIND) [PMID 15565158, 15808510, 15829968, 15899964]; HBE1 (BIND) [PMID 15565158, 15808510, 15829968, 15899964]; HDAC11 (IntAct/BioGRID) [PMID 23752268]; HDAC3 (BIND) [PMID 15899964]; HERPUD1 (BIND) [PMID 15808510, 15899964]; HESX1 (BIND) [PMID 15546612]; HEXIM1 (DIP) [PMID 20562857]; HEY1 (BIND) [PMID 15808510, 15899964].
POLR2A interacts with HIPK2 (BIND) [PMID 15899964]; HIRA (BioGRID) [PMID 22195966, 23602572]; HLA-A (BIND) [PMID 15899964]; HMGA1 (BioGRID) [PMID 35271311]; HMGB1 (IntAct/BioGRID) [PMID 29721183]; HMGB3 (BIND) [PMID 15899964]; HMGN1 (BIND/BioGRID) [PMID 15899964, 16009131, 16916636]; HMGN5 (BioGRID) [PMID 35271311]; HMOX1 (BIND) [PMID 15899964, 16009131]; HNF4A (BIND) [PMID 14988562]; HNRNPD (BioGRID) [PMID 26318153]; HNRNPF (HPRD) [PMID 10620016]; HNRNPK (IntAct/HPRD) [PMID 16055720, 32499643]; HNRNPL (HPRD) [PMID 16055720]; HNRNPR (BioGRID) [PMID 22863883]; HNRNPU (BioGRID/HPRD) [PMID 10490622, 15711563, 16055720, 18710935, 21235343, 35831314]; HOXA1 (BIND) [PMID 15899964]; HOXA10 (BIND) [PMID 15899964]; HOXA11 (BIND) [PMID 15899964]; HOXA13 (BIND) [PMID 15899964]; HOXA3 (BIND) [PMID 15899964]; HOXA5 (BIND) [PMID 15899964]; HOXA6 (BIND) [PMID 15899964]; HOXA7 (BIND) [PMID 15899964]; HOXA9 (BIND) [PMID 15899964].
POLR2A interacts with HS6ST3 (BIND) [PMID 15899964]; HSD17B7 (BIND) [PMID 15899964]; HSDL2 (BIND) [PMID 15899964]; HSPA8 (BioGRID) [PMID 35831314]; HTATSF1 (BioGRID/HPRD) [PMID 10393184, 10454543, 35831314]; HTRA2 (IntAct/BioGRID) [PMID 31617661]; HTT (BioGRID) [PMID 30994454]; ICAM1 (BIND) [PMID 15899964]; IDH3B (BIND) [PMID 15899964]; IER2 (BIND) [PMID 15899964]; IER5L (BIND) [PMID 15899964]; IFI16 (BioGRID) [PMID 25693804]; IFI6 (BIND) [PMID 15502823]; IFNAR1 (BIND) [PMID 15899964, 16009131]; IFNGR2 (BIND) [PMID 15899964, 16009131]; IFNW1 (BIND) [PMID 15899964]; IFTAP (IntAct/BioGRID) [PMID 18433331]; IGF2 (BIND) [PMID 15565158, 15808510, 15829968, 15899964]; IGF2-AS (BIND) [PMID 15565158, 15808510, 15829968, 15899964]; IGFBP2 (BIND) [PMID 15899964]; IKBKG (BIND) [PMID 15899964]; IL10RB (BIND) [PMID 15899964, 16009131]; IL11 (BIND) [PMID 15899964]; IL1B (BIND) [PMID 15899964]; IL3 (BIND) [PMID 15899964].
POLR2A interacts with IL4 (BIND) [PMID 15899964]; IL5 (BIND) [PMID 15899964]; IL9 (BIND) [PMID 15899964]; ILF3 (BioGRID) [PMID 22939629]; IMMP1L (IntAct/BioGRID) [PMID 31617661]; IMMP2L (IntAct/BioGRID) [PMID 31617661]; ING1 (BIND) [PMID 15899964]; INO80B (BioGRID) [PMID 28561026]; INSR (BIND) [PMID 15899964]; INTS1 (DIP/BioGRID) [PMID 18562274, 20133760]; INTS10 (DIP/BioGRID) [PMID 16239144, 18562274]; INTS11 (BioGRID) [PMID 16239144]; INTS12 (DIP) [PMID 18562274]; INTS14 (IntAct/BioGRID) [PMID 26496610, 35271311]; INTS2 (DIP) [PMID 18562274]; INTS3 (BioGRID) [PMID 20133760, 35831314]; INTS5 (BioGRID) [PMID 20133760]; INTS6 (DIP/BioGRID) [PMID 18562274, 20133760, 34004147]; IRAK1 (BIND) [PMID 15899964]; IRF1 (BIND) [PMID 15899964]; IRF3 (BioGRID) [PMID 23994473]; ITCH (BIND/BioGRID/HPRD) [PMID 16055720, 26508657]; ITGAX (BIND) [PMID 15899964]; ITGB3BP (BIND) [PMID 15899964]; ITPR3 (BIND) [PMID 15899964].
POLR2A interacts with ITSN1 (BIND) [PMID 15899964, 16009131]; IVNS1ABP (BioGRID) [PMID 23825951]; IWS1 (BioGRID) [PMID 19141475]; JPH2 (BIND) [PMID 15899964]; JUN (BIND) [PMID 15899964]; JUNB (BIND) [PMID 15899964]; JUND (BIND) [PMID 15899964]; KAT2B (BioGRID) [PMID 9710619, 18710935]; KATNAL1 (BIND) [PMID 15899964]; KBTBD4 (BioGRID) [PMID 35379950]; KCNAB1 (BIND) [PMID 15546612]; KCNAB2 (BIND) [PMID 15899964]; KCNJ14 (BIND) [PMID 15899964]; KCNJ15 (BIND) [PMID 15899964, 16009131]; KLF5 (BIND) [PMID 15899964]; KLK2 (BIND/HPRD) [PMID 15542435]; KLK3 (BIND) [PMID 15542435, 15899964]; KMT2A (BioGRID) [PMID 16199523]; KMT2D (BioGRID) [PMID 16199523]; KRTAP6-3 (BIND) [PMID 15899964, 16009131]; LAMA3 (BIND) [PMID 15899964]; LAMA4 (BIND) [PMID 15899964]; LAPTM4A (BIND) [PMID 15899964]; LARP7 (DIP) [PMID 20562857]; LAS1L (BIND) [PMID 15899964].
POLR2A interacts with LCA5L (BIND) [PMID 15899964, 16009131]; LENG1 (BIND) [PMID 15899964]; LENG8 (BIND) [PMID 15899964]; LENG9 (BIND) [PMID 15899964]; LEO1 (IntAct/BioGRID) [PMID 16024656, 20178742]; LGALS8 (BIND) [PMID 15899964]; LGR4 (BioGRID) [PMID 24639526]; LHX4 (BIND) [PMID 15899964]; LIG1 (BIND) [PMID 15899964]; LIG3 (BioGRID) [PMID 30994454]; LIMS1 (BIND) [PMID 15899964]; LIN28A (IntAct) [PMID 34816099]; LINC00479 (BIND) [PMID 15899964, 16009131]; LINC02913 (BIND) [PMID 15899964]; LMNA (BioGRID) [PMID 30419336]; LMNB2 (BIND) [PMID 15899964]; LMO1 (BIND) [PMID 15565158, 15808510, 15829968, 15899964]; LMO2 (IntAct/BioGRID) [PMID 28514442, 33961781]; LMO7 (BIND) [PMID 15899964]; LRBA (BIND) [PMID 15494311]; LRP1B (BIND) [PMID 15899964]; LRRC17 (BIND) [PMID 15899964]; LSM5 (BIND) [PMID 15899964]; LTF (BIND) [PMID 15546612]; LUC7L (BIND) [PMID 15899964].
POLR2A interacts with MAGEA11 (BioGRID) [PMID 31980388]; MAGEA12 (BIND) [PMID 15899964]; MAGEC2 (BIND) [PMID 15899964]; MAGI2 (IntAct) [PMID 17353931]; MALAT1 (BioGRID) [PMID 28973437]; MAN1A2 (BIND) [PMID 15899964]; MANF (BIND) [PMID 15546612]; MAP1A (BIND) [PMID 15899964]; MAP3K1 (BIND) [PMID 15899964]; MAP3K7 (BIND) [PMID 15899964]; MAP4 (BioGRID) [PMID 22863883]; MAPK14 (HPRD) [PMID 11714725]; MAPK6 (IntAct/BioGRID) [PMID 26972000]; MAPKAPK3 (BIND) [PMID 15546612]; MAX (IntAct) [PMID 17314511]; MBD2 (BioGRID) [PMID 12665568]; MCF2L (BIND) [PMID 15899964]; MCL1 (BIND) [PMID 15899964]; MCM2 (BioGRID) [PMID 10454562]; MCM3 (BioGRID/HPRD) [PMID 10454562, 21880767]; MCM7 (IntAct/BioGRID) [PMID 10454562, 17314511, 21880767]; MDC1 (BioGRID) [PMID 14578343, 22990118]; MDFI (BIND) [PMID 15899964]; MDFIC (BIND) [PMID 15899964]; MDH2 (BIND) [PMID 15899964].
POLR2A interacts with ME1 (BIND) [PMID 15899964]; MECP2 (BIND) [PMID 15899964]; MED1 (IntAct/BioGRID/HPRD) [PMID 12145330, 15989967, 24981860, 28514442]; MED10 (IntAct/BioGRID) [PMID 15175163, 24981860, 26344197, 33707221, 35271311]; MED11 (IntAct/BioGRID) [PMID 24981860, 33707221, 35271311]; MED12 (BioGRID) [PMID 24981860]; MED13 (BIND/BioGRID) [PMID 15494311, 24981860]; MED13L (BioGRID) [PMID 24981860]; MED14 (IntAct/BioGRID) [PMID 24981860, 33707221, 35271311]; MED15 (IntAct) [PMID 33707221]; MED16 (IntAct) [PMID 33707221]; MED17 (IntAct/DIP/BioGRID/HPRD) [PMID 12154023, 18562274, 24981860, 33707221, 35271311]; MED18 (IntAct/BioGRID) [PMID 24981860, 28514442, 33707221, 35271311]; MED19 (IntAct/BioGRID) [PMID 15175163, 21729782, 24981860, 26186194, 28514442, 33707221 and 2 more]; MED20 (IntAct/BioGRID) [PMID 24981860, 25281560, 33707221, 35271311]; MED21 (IntAct/BioGRID/HPRD) [PMID 9159119, 9315662, 9710619, 24981860, 28514442, 33707221 and 1 more]; MED22 (IntAct/BioGRID) [PMID 24981860, 33707221]; MED23 (IntAct/BioGRID) [PMID 25281560, 33707221]; MED24 (IntAct) [PMID 33707221]; MED25 (IntAct/BioGRID) [PMID 33707221, 35271311]; MED26 (IntAct/BioGRID) [PMID 15175163, 21729782, 24981860]; MED27 (IntAct/DIP/BioGRID) [PMID 18562274, 24981860, 33707221, 35271311]; MED28 (IntAct/BioGRID) [PMID 15175163, 20133760, 24981860, 33707221, 33961781, 35271311]; MED29 (IntAct/BioGRID) [PMID 15175163, 33707221, 35271311]; MED30 (IntAct/BioGRID) [PMID 15989967, 24981860, 33707221].
POLR2A interacts with MED31 (IntAct/BioGRID) [PMID 24981860, 33707221, 35271311]; MED4 (IntAct/BioGRID) [PMID 24981860, 25281560, 33707221, 35271311]; MED6 (IntAct/BioGRID) [PMID 24981860, 33707221, 35271311]; MED7 (IntAct/BioGRID) [PMID 24981860, 33707221]; MED8 (IntAct/BioGRID) [PMID 24981860, 33707221, 35271311]; MED9 (IntAct/BioGRID) [PMID 15175163, 24981860, 27684187, 33707221, 35271311]; MEIS1 (BIND) [PMID 15899964]; MELK (BIND) [PMID 15899964]; MEN1 (BIND/BioGRID) [PMID 15565158, 15808510, 15829968, 15899964, 16199523, 17050672]; MET (BIND) [PMID 15899964]; METTL2B (BIND) [PMID 15899964]; MFAP1 (BIND) [PMID 15899964]; MFGE8 (BIND) [PMID 15899964]; MGAT2 (BIND) [PMID 15899964]; MIER1 (IntAct) [PMID 32814053]; MIGA2 (BIND) [PMID 15899964]; MIR17HG (BIND) [PMID 15899964]; MIS18A (BIND) [PMID 15899964, 16009131]; MKRN2 (BIND) [PMID 15546612]; MLH1 (BIND) [PMID 15546612]; MLLT1 (BioGRID) [PMID 21873227]; MME (BIND) [PMID 15546612]; MMP1 (BIND) [PMID 15565158, 15808510, 15829968, 15899964]; MMP2 (BIND) [PMID 15899964]; MNAT1 (IntAct/BioGRID) [PMID 15530371, 16327805, 33707221].
POLR2A interacts with MORC2 (BIND) [PMID 15899964, 16009131]; MOV10 (BioGRID) [PMID 22658674]; MPG (BIND) [PMID 15899964]; MPV17 (BIND) [PMID 15899964]; MRPL23 (BIND) [PMID 15565158, 15808510, 15829968, 15899964]; MSH2 (BIND) [PMID 15899964]; MSH6 (BIND) [PMID 15899964]; MSX2 (BIND) [PMID 15899964]; MT2A (BIND) [PMID 15899964]; MT3 (BIND) [PMID 15899964]; MTA2 (BioGRID) [PMID 22863883]; MTAP (BIND) [PMID 15899964]; MTCP1 (BIND) [PMID 15899964]; MTMR1 (BIND) [PMID 15899964]; MTO1 (BIND) [PMID 15899964]; MTUS1 (BIND) [PMID 15808510, 15899964]; MVP (BIND) [PMID 15899964]; MYADM (BIND) [PMID 15899964]; MYBL2 (BIND) [PMID 15899964]; MYC (BIND/IntAct/BioGRID) [PMID 15808510, 15899964, 17314511, 23079660, 29467282, 36424410]; MYCBP2 (BIND) [PMID 15899964]; MYH6 (BioGRID) [PMID 29187741]; MYLK2 (IntAct/BioGRID) [PMID 32707033]; MYO6 (BioGRID) [PMID 16949370]; MYZAP (BioGRID/HPRD) [PMID 16055720, 24981860, 26186194, 28514442, 33961781].